Kidney progenitor cells
Homo sapiens, PanglaoDB

Organ: Kidney
Germ layer: Mesoderm

Other markers (7):
SIX2 EYA1 WT1 CITED1 OSR1 PAX2 SALL1
